DOCK4
Homo sapiens, miEAA, miRTarBase mature

microRNAs (18):
- hsa-miR-1277-5p
- hsa-miR-130a-5p
- hsa-miR-155-5p
- hsa-miR-190a-3p
- hsa-miR-203a-5p
- hsa-miR-21-5p
- hsa-miR-23a-3p
- hsa-miR-23b-3p
- hsa-miR-23c
- hsa-miR-3924
- hsa-miR-412-3p
- hsa-miR-4659a-3p
- hsa-miR-4659b-3p
- hsa-miR-5011-5p
- hsa-miR-6754-3p
- hsa-miR-6837-3p
- hsa-miR-6875-3p
- hsa-miR-98-5p
